Organism: Saccharomyces cerevisiae S288C
Source: Saccharomyces Genome Database phenotype annotations

Genes whose perturbation gives this phenotype (2):
- IRE1 (bifunctional endoribonuclease/protein kinase IRE1): null, classical genetics, 2-fold induction of Kar2p by treatment with dimethyl diselenide requires the IRE1 gene PMID:34067304
- MET17 (bifunctional cysteine synthase/O-acetylhomoserine aminocarboxypropyltransferase MET17): null, classical genetics, methionine (100μM), induction of Hsp104p by dimethyl diselenide is dependent on a functional MET17 gene PMID:33668124

Phenotype: protein/peptide accumulation: decreased (dimethyl diselenide)
Parent terms: is a protein/peptide accumulation: decreased
